Aortocaval fistula
Homo sapiens, DisGeNET, all sources

UMLS: C0265008
Class: Anatomical Abnormality

Score below 0.1, mostly text-mined (6):
EFNB2, EIF4EBP1, FOXO4, RPS6, SLC6A2, NOX4
